Organism: Homo sapiens
Source: Enrichr library OMIM Expanded
Set type: genes associated with a disease
Resource: http://www.omim.org/downloads

Genes (88):
CCND1 EDARADD EP300 CAV1 PPP2CA APC ADORA2A NECTIN1 TSHR GJB6 HMGA2 NHERF1 FUS STAT3 IKBKG IGF1R LHB CRHR1 PTPRU CTNNB1 CEBPA POU2F1 GTF2B RELA CXCR2
JAK2 ADCY5 PRKACA CSNK2A2 NFKB1 GNAS PTPN13 PTK2 AXIN2 TSHB BUB1 PLAG1 RGS18 ADCY1 KRT85 HSP90AA1 CSNK2A1 THRA PTGIR CREBBP AKAP13 ARNT EDA HNF4A GNAQ
CAV3 GNAI2 HNF1A VIPR1 HNF1B KPNA2 IQGAP1 CDX2 TP63 ARHGEF4 HDAC2 MEN1 PPARA ADRB2 DRD1 DRD2 CTBP1 JAK1 AIP SMAD1 EGFR AHR LHCGR GIPC1 CDK1
FOS OPRD1 NCOR2 ADCY2 PTPRK CREB1 PIK3R1 PKP1 NFKBIA CGA TFAP2A EDAR NR2F1

Gene list: ectodermal dysplasia
